Organism: Homo sapiens
Source: Probes & Drugs

Targets (9):
- SMOX (spermine oxidase): inhibitor; biochemical pActivity 8.0; cellular pActivity 5.92
- HTR2B (5-hydroxytryptamine receptor 2B): biochemical pActivity 6.05
- TMEM97 (transmembrane protein 97): biochemical pActivity 5.72
- OPRK1 (opioid receptor kappa 1): biochemical pActivity 5.93
- ADRA2B (adrenoceptor alpha 2B): biochemical pActivity 5.45
- HTR1D (5-hydroxytryptamine receptor 1D): biochemical pActivity 6.66
- PAOX (polyamine oxidase): biochemical pActivity 6.1
- HTR1B (5-hydroxytryptamine receptor 1B): biochemical pActivity 6.36
- ADRA2A (adrenoceptor alpha 2A): biochemical pActivity 5.42

Compound: JNJ-9350
